Organism: Xenopus tropicalis
Source: Gene Ontology annotations
Aspect: molecular function
Evidence codes: IBA biological aspect of ancestor; IEA electronic annotation; ISS sequence or structural similarity

Genes annotated directly (1):
- rnf146 (ring finger protein 146): enables, IEA; ISS; IBA

GO term: poly-ADP-D-ribose binding
Binding to polymeric ADP-D-ribose, a polymer that is composed of poly-ADP-D-ribose units linked through 1,2-glycosidic bonds at the ribose ring.
Identifier: GO:0072572
Synonyms: pADPr binding
Parent terms: is a carbohydrate derivative binding
